# ZNF382 human tf ARCHS4 coexpression

Organism: Homo sapiens
Source: Enrichr library ARCHS4 TFs Coexp
Set type: genes whose expression correlates most with the named gene across public RNA-seq samples
Resource: http://amp.pharm.mssm.edu/archs4

Genes (299):
CRYBB2P1, CTB-134H23.3, CYSLTR1, RUFY2, OR7E94P, ZNF445, ZBTB8A, ZNF506, TOGARAM2, FTO, RP11-10O17.1, SLC25A16, EFCAB12, SCLY, PPP5D1P, DYNAP, CYP46A1, ASPA, FAM228B, CCNB3P1, ZNF850, CCDC125, KIAA1328, PCDHGA6, FBXO48,
TMEM192, SLC35E3, RP11-153M7.3, KIF6, CMB9-22P13.1, RP11-15G8.1, ODF2L, RP11-229P13.2, TMEM116, LYPD5, RP5-1000K24.2, METTL2B, CTD-2521M24.4, CATSPERB, AP4S1, CATSPERG, OPHN1, WDPCP, ZDHHC15, XKR9, CTD-2554C21.2, ZNF714, TUBA1A, LRRC74B, MYLK3,
RP11-586D19.1, AC110926.4, TSPAN10, SHISA9, GSTO2, MOGAT3, MPLKIP, LHFPL5, HINFP, ASTN2, TRMT9B, CCDC169, GLIPR1L2, RGPD5, HLA-L, PDCD6IPP2, ANKRD62, CFAP69, RNFT2, HCAR1, MRPS17P1, MORN3, TLCD2, TMC7, TSLIG3C,
SPIRE2, AC010287.1, PCDHA4, SLC36A2, NOS1, HMGB1P39, CTC-281F24.3, GYG2P1, ZNF471, ZNF8, XKR4, SRD5A1, LRRC49, MCF2L2, GPR137C, C1orf167, CROCCP3, ACOT11, AL023806.1, WHAMMP3, RP11-484L7.2, GLB1L3, ZNF675, PAAF1, AMN1,
UQCRHL, GNRHR2, FOXL2NB, ZNF99, TMEM213, CCDC30, WTIP, DMAC2L, ZNF716, ZNF875, AC073065.3, TRIM73, INTU, MYO15A, MYCBPAP, KCNG4, PCDH11Y, LINC02210, CFAP97D1, FGF13, C4orf36, AP006285.2, DISP2, C2orf81, LDHAL6CP,
ZNF37BP, AP006285.1, TMEM266, RP11-2I17.1, OLA1P3, RP11-74M13.4, TMEM145, LRRC36, ZBTB25, ZNF969P, ZNF264, ANKRD36, PCBD2, PDZD7, RP11-231P20.2, KCTD19, PIGP, SLC9A4, SUZ12P1, MAS1, TPTE2P2, HERC2P5, GALR1, ZFP14, ZNF829,
RP11-286N22.8, HYKK, ZNF891, MBD5, MIPOL1, USHBP1, GADL1, MGAT4C, CHST12, PGBD4, ZDHHC24, ZNF674, FER1L5, ZNF26, ZNF665, CCDC144A, HERC2P8, CATSPER2, ZNF670-ZNF695, RP11-570L14.1, SLFN12L, AL365202.1, DRC8, SLC14A2, WDR97,
ZNF713, CEACAM22P, TMEM212, YWHAQP5, OR7D2, HTRA4, ZNF562, AC008072.1, INO80C, MPV17L, ZNF556, RSPH3, C2orf92, ZBTB8B, RPAP2, ZNF347, MAGI2, ZNF814, CLN5, RP11-111M22.2, ZKSCAN3, RP11-749H20.3, EFCAB6, PKD1L2, ADAMTSL3,
RP11-390M11.1, ORC4, FRK, GTF2IRD2, C12orf60, F2RL3, SPINK9, ZNF620, MTRFR, P2RX5-TAX1BP3, MTCO1P25, GSG1, NUGGC, ZNF793, TCAF2, CDKL5, CCDC122, KIR3DX1, DELEC1, IPO5P1, FSIP2, ABCA9, AC156455.2, RAD51D, ZNF333,
DDX25, RP11-455G16.1, AC016712.1, WFDC1, KB-1980E6.2, C5AR2, RILPL1, ZC3H8, CYB5R5, TCEANC2, CHRNA7, PCDHB1, ASB3, CSPG4P12, HNRNPA1P54, ZNF527, RP11-551L14.4, RIMS2, CCDC62, EFCAB3, ZNF844, RP11-339B9.1, AC111200.2, ZNF519, ADGRD2,
CNKSR3, EFCAB11, PLA2G4C, LINC02898, ACKR2, OPA3, HELB, GPR155, RP11-566K19.12, FRRS1L, SSTR2, PDE4C, CACNB4, ZC3H11D, TMEM68, SCAI, ZNF667, HTN1, AGO3, FAM221A, TTC3, KCNV1, CA5A, GEMIN6, ARL17B,
PCDHB13, PCDHA9, PTGES3L, TTC7B, RPS6KA5, ZNF419, KCNJ5, C12orf76, ATP1A4, IZUMO2, GTF2IP7, RPGRIP1L, NPFFR1, ACBD7, RP11-386I23.1, SPATA6L, CFAP92, ZNF774, YIPF4, CABP4, ZNF283, ZNF70, AMD1P4, TMEM105
